# negative regulation of deadenylation-dependent decapping of nuclear-transcribed mRNA

Organism: Gallus gallus
Source: Gene Ontology annotations
Aspect: biological process
Evidence codes: IEA electronic annotation

Any process that stops, prevents, or reduces the frequency, rate or extent of deadenylation-dependent decapping of nuclear-transcribed mRNA.

Genes annotated directly (1):
- EIF4ENIF1 (eukaryotic translation initiation factor 4E nuclear import factor 1): involved in, IEA

Identifier: GO:0106289
Parent terms: is a regulation of deadenylation-dependent decapping of nuclear-transcribed mRNA; is a negative regulation of mRNA catabolic process
Regulates: negatively regulates deadenylation-dependent decapping of nuclear-transcribed mRNA
